# IMIPRAMINE

Organism: Homo sapiens
Source: Enrichr library DGIdb Drug Targets 2024
Set type: protein targets of a drug or compound
Resource: https://dgidb.org/

Genes (10):
SLC6A2, MC2R, CYP1A2, SLC6A4, CYP2C19, CYP3A4, CYP2D6, EHMT2, DRD1, BDNF
